Organism: Mus musculus
Source: DIANA-TarBase v9

Targets supported by HITS-CLIP (5):
- Sbno1 (strawberry notch 1)
- Erbb3 (erb-b2 receptor tyrosine kinase 3)
- Cdk2ap2 (cyclin dependent kinase 2 associated protein 2)
- Zfp36 (zinc finger protein 36)
- Rrs1 (ribosome biogenesis regulator 1)

microRNA: mmu-miR-8108
